Disease: primary ovarian insufficiency 19
Species: Homo sapiens
Database: Alliance of Genome Resources disease annotations
Description: A primary ovarian insufficiency characterized by irregular menses that cease in the third decade of life that has material basis in homozygous or compound heterozygous mutation in the HSF2BP gene on chromosome 21q22.
Identifier: DOID:0112278
Synonyms: POF19; POI19; premature ovarian failure 19
Parent terms: is a autosomal recessive disease; is a primary ovarian insufficiency
Evidence codes: IAGP association of genotype and phenotype; IEA electronic annotation

Associated genes (1):
- HSF2BP (heat shock transcription factor 2 binding protein): implicated via orthology, IEA based on Hsf2bp (Mmu) | implicated, IAGP
